Organism: Mus musculus
Source: MSigDB 2026.2.Mm, GO molecular function

Members (41):
Abl1 Ace Arrb2 Atf7 Cdk5rap3 Dusp1 Dusp10 Dusp16 Dusp2 Dusp4 Ep300 Gch1 Gtf2i Iqgap1 Map2k4 Map2k7 Map3k1 Mapk14 Mapk7 Mapk8ip1 Mapkapk2 Mapkapk3 Mapkapk5 Mical2 Nbr1
Nfatc1 Pebp1 Plcb4 Ppm1d Prkg1 Prkg2 Prmt1 Ptafr Ptprj Rps6ka1 Sirt1 Spag9 Stau2 Tab1 Tnip1 Tpr

Gene set: GOMF_MITOGEN_ACTIVATED_PROTEIN_KINASE_BINDING
mitogen-activated protein kinase binding
Exact source: GO:0051019
